OCIAML3
Homo sapiens, Harmonizome dataset CCLE Cell Line Gene CNV Profiles

Human acute myeloid leukemia cell line; established from the peripheral blood of a 57-year-old man with acute myeloid leukemia. (BRENDA Tissue and Enzyme Source Ontology, BTO_0004620)

Set type: cell line
Association: gene-cell line associations by copy number variation of gene across cell lines
Measurement: copy number variation by microarray

High copy number (26):
SOAT1, AXDND1, EPHA1-AS1, CTAGE15, TCAF2, SLC25A37, ACOT1, TTTY22, RBFOX3, RBL2, KLRC2, YY1AP1, HSF2BP, CTAGE6, LOC154761, STK10, HEATR4, SUPT3H, RBFOX1, STX4, HSD3B7, STX1B, ORAI3, SETD1A, FBXL19,
TRIM64

Low copy number (155):
RNF128 SDF4 TNFRSF4 LOC649330 HTR2A HNRNPCL1 PRAMEF2 PSG5 PSG4 LOC284344 RPL11 ELOA ID3 ELOA-AS1 PITHD1 TSPAN15 IQCE NPL E2F2 PCDH11Y PRPS2 IL1RAP TADA2A IL1RAPL2 SERPINA7
MDS2 SESTD1 ERBB4 OR5E1P LOC283299 NHLRC3 MIR4305 LINC00548 LINC00332 KBTBD7 MIR320D1 KBTBD6 PROSER1 STOML3 MYO5A SBF2 TBL1X MIR621 MRPS31 OR7E37P NAA16 MTRF1 SUGT1P3 WBP4 LINC01310
SMIM2-IT1 KCTD4 NUFIP1 MIR5006 COG6 ELF1 LINC00330 TSC22D1-AS1 GTF2F2 VWA8-AS1 AKAP11 FAM216B NRAD1 TPT1 SNORA31 SLC25A30 COG3 TPT1-AS1 SLC25A15 GPALPP1 FOXO1 SERP2 TSC22D1 TNFSF11 LACC1
DNAJC15 RGCC SIAH3 CCDC122 PCDH17 CBY2 MIR570 LINC00563 ZC3H13 CPB2-AS1 CPB2 RUBCNL VWA8 ERICH6B FAM153A DIAPH3-AS2 TPTE2P5 PCDH20 MIR3169 MRGPRX1 GRIK4 LCP1 LINC00598 DIAPH3-AS1 ADAMTS14
PIEZO2 RNU6-66P LHFPL6 ESD HNRNPA1L2 SUGT1 RBMS3 KDM6A MIR759 CNMD PCDH8 ALG11 UTP14C MRPS31P5 NEK3 NEK5 CCDC70 TDRD3 THSD1 DHRS12 MIR4703 DLEU7-AS1 RNASEH2B-AS1 VPS36 CKAP2
FREM2 PCDH9-AS3 OLFM4 WDFY2 OR7E156P RNASEH2B LRCH1 ATP7B CTAGE10P MIR3613 FAM124A SERPINE3 KCNRG MIR5693 TRIM13 MIR16-1 SPRYD7 MLNR SUCLA2 NUDT15 MED4 MED4-AS1 PCDH9-AS2 EBPL ARL11
DLEU7 MIR15A INTS6 PHF11 RNU6-64P
